regulation of mitotic metaphase/anaphase transition
Homo sapiens, Gene Ontology annotations

Any process that modulates the frequency, rate or extent of the cell cycle process in which a cell progresses from metaphase to anaphase during mitosis, triggered by the activation of the anaphase promoting complex by Cdc20/Sleepy homolog which results in the degradation of Securin.

Identifier: GO:0030071
Parent terms: is a regulation of mitotic cell cycle phase transition; is a regulation of metaphase/anaphase transition of cell cycle
Regulates: regulates metaphase/anaphase transition of mitotic cell cycle
Child terms with annotated genes: negative regulation of mitotic metaphase/anaphase transition (32); positive regulation of mitotic metaphase/anaphase transition (18); regulation of mitotic cell cycle spindle assembly checkpoint (33)
Aspect: biological process
Evidence codes: IBA biological aspect of ancestor; IDA direct assay; IEA electronic annotation; IMP mutant phenotype; NAS non-traceable author statement

Genes annotated directly (34):
- SMARCE1 (SWI/SNF related BAF chromatin remodeling complex subunit E1): involved in, NAS PMID:23698369; NAS PMID:25066234
- BRD7 (bromodomain containing 7): involved in, NAS PMID:25066234
- NEK6 (NIMA related kinase 6): involved in, IDA PMID:14563848; IBA
- CENPE (centromere protein E): involved in, IMP PMID:2022189; IEA
- ACTB (actin beta): involved in, NAS PMID:23698369; NAS PMID:25066234
- UBE2C (ubiquitin conjugating enzyme E2 C): involved in, IBA
- ACTL6A (actin like 6A): involved in, NAS PMID:23698369; NAS PMID:25066234
- SMARCD1 (SWI/SNF related BAF chromatin remodeling complex subunit D1): involved in, NAS PMID:23698369; NAS PMID:25066234
- SMARCD3 (SWI/SNF related BAF chromatin remodeling complex subunit D3): involved in, NAS PMID:23698369
- DPF3 (double PHD fingers 3): involved in, NAS PMID:23698369
- RIOK2 (RIO kinase 2): involved in, IMP PMID:21880710
- ARID1A (AT-rich interaction domain 1A): involved in, NAS PMID:23698369; NAS PMID:25066234
- SMARCD2 (SWI/SNF related BAF chromatin remodeling complex subunit D2): involved in, NAS PMID:23698369; NAS PMID:25066234
- CDC23 (cell division cycle 23): involved in, IDA PMID:9790767
- ACTL6B (actin like 6B): involved in, NAS PMID:23698369; NAS PMID:25066234
- PHF10 (PHD finger protein 10): involved in, NAS PMID:23698369; NAS PMID:25066234
- BCL7A (BAF chromatin remodeling complex subunit BCL7A): involved in, NAS PMID:25066234
- PLK1 (polo like kinase 1): involved in, IMP PMID:21041660; IDA PMID:23509069
- DPF2 (double PHD fingers 2): involved in, NAS PMID:25066234
- ANAPC4 (anaphase promoting complex subunit 4): involved in, IEA
- SMARCB1 (SWI/SNF related BAF chromatin remodeling complex subunit B1): involved in, NAS PMID:23698369; NAS PMID:25066234
- SMARCA4 (SWI/SNF related BAF chromatin remodeling complex subunit ATPase 4): involved in, NAS PMID:23698369; NAS PMID:25066234
- MAP3K20 (mitogen-activated protein kinase kinase kinase 20): involved in, IBA
- DPF1 (double PHD fingers 1): involved in, NAS PMID:23698369
- ARID2 (AT-rich interaction domain 2): involved in, NAS PMID:25066234
- SMARCC1 (SWI/SNF related BAF chromatin remodeling complex subunit C1): involved in, NAS PMID:23698369; NAS PMID:25066234
- SMARCA2 (SWI/SNF related BAF chromatin remodeling complex subunit ATPase 2): involved in, NAS PMID:23698369
- SMARCC2 (SWI/SNF related BAF chromatin remodeling complex subunit C2): involved in, NAS PMID:23698369; NAS PMID:25066234
- BCL7C (BAF chromatin remodeling complex subunit BCL7C): involved in, NAS PMID:25066234
- PBRM1 (polybromo 1): involved in, NAS PMID:25066234
- HECW2 (HECT, C2 and WW domain containing E3 ubiquitin protein ligase 2): involved in, IMP PMID:24163370
- CDC6 (cell division cycle 6): involved in, IMP PMID:21041660
- BCL7B (BAF chromatin remodeling complex subunit BCL7B): involved in, NAS PMID:25066234
- ARID1B (AT-rich interaction domain 1B): involved in, NAS PMID:23698369

Complexes and other annotated entities (31):
- Neuron-specific SWI/SNF ATP-dependent chromatin remodeling complex, ARID1A-SMARCA2 variant: involved in, NAS PMID:23698369
- Muscle cell-specific SWI/SNF ATP-dependent chromatin remodeling complex, ACTL6A-ARID1B-SMARCA4 variant: involved in, NAS PMID:23698369
- Muscle cell-specific SWI/SNF ATP-dependent chromatin remodeling complex, ACTL6A-ARID1A-SMARCA2 variant: involved in, NAS PMID:23698369
- Neuron-specific SWI/SNF ATP-dependent chromatin remodeling complex, ARID1B-SMARCA2 variant: involved in, NAS PMID:23698369
- Polybromo-associated SWI/SNF ATP-dependent chromatin remodeling complex, ACTL6B variant: involved in, NAS PMID:25066234
- Neural progenitor-specific SWI/SNF ATP-dependent chromatin remodeling complex, ARID1A-SMARCA4 variant: involved in, NAS PMID:23698369
- Muscle cell-specific SWI/SNF ATP-dependent chromatin remodeling complex, ACTL6A-ARID1A-SMARCA4 variant: involved in, NAS PMID:23698369
- Brain-specific SWI/SNF ATP-dependent chromatin remodeling complex, ARID1A-SMARCA4 variant: involved in, NAS PMID:23698369
- Muscle cell-specific SWI/SNF ATP-dependent chromatin remodeling complex, ACTL6B-ARID1A-SMARCA2 variant: involved in, NAS PMID:23698369
- Brain-specific SWI/SNF ATP-dependent chromatin remodeling complex, ARID1B-SMARCA4 variant: involved in, NAS PMID:23698369
- Brain-specific SWI/SNF ATP-dependent chromatin remodeling complex, ARID1A-SMARCA2 variant: involved in, NAS PMID:23698369
- SWI/SNF ATP-dependent chromatin remodeling complex, ACTL6B-ARID1B-SMARCA4 variant: involved in, NAS PMID:23698369
- Neuron-specific SWI/SNF ATP-dependent chromatin remodeling complex, ARID1B-SMARCA4 variant: involved in, NAS PMID:23698369
- SWI/SNF ATP-dependent chromatin remodeling complex, ACTL6B-ARID1A-SMARCA4 variant: involved in, NAS PMID:23698369
- SWI/SNF ATP-dependent chromatin remodeling complex, ACTL6A-ARID1B-SMARCA2 variant: involved in, NAS PMID:23698369
- Muscle cell-specific SWI/SNF ATP-dependent chromatin remodeling complex, ACTL6B-ARID1B-SMARCA4 variant: involved in, NAS PMID:23698369
- Polybromo-associated SWI/SNF ATP-dependent chromatin remodeling complex, ACTL6A variant: involved in, NAS PMID:25066234
- Neuron-specific SWI/SNF ATP-dependent chromatin remodeling complex, ARID1A-SMARCA4 variant: involved in, NAS PMID:23698369
- Neural progenitor-specific SWI/SNF ATP-dependent chromatin remodeling complex, ARID1A-SMARCA2 variant: involved in, NAS PMID:23698369
- Muscle cell-specific SWI/SNF ATP-dependent chromatin remodeling complex, ACTL6B-ARID1A-SMARCA4 variant: involved in, NAS PMID:23698369
- Muscle cell-specific SWI/SNF ATP-dependent chromatin remodeling complex, ACTL6A-ARID1B-SMARCA2 variant: involved in, NAS PMID:23698369
- Muscle cell-specific SWI/SNF ATP-dependent chromatin remodeling complex, ACTL6B-ARID1B-SMARCA2 variant: involved in, NAS PMID:23698369
- SWI/SNF ATP-dependent chromatin remodeling complex, ACTL6A-ARID1B-SMARCA4 variant: involved in, NAS PMID:23698369
- Embryonic stem cell-specific SWI/SNF ATP-dependent chromatin remodeling complex: involved in, NAS PMID:25066234
- SWI/SNF ATP-dependent chromatin remodeling complex, ACTL6A-ARID1A-SMARCA2 variant: involved in, NAS PMID:23698369
- Brain-specific SWI/SNF ATP-dependent chromatin remodeling complex, ARID1B-SMARCA2 variant: involved in, NAS PMID:23698369
- SWI/SNF ATP-dependent chromatin remodeling complex, ACTL6B-ARID1B-SMARCA2 variant: involved in, NAS PMID:23698369
- SWI/SNF ATP-dependent chromatin remodeling complex, ACTL6A-ARID1A-SMARCA4 variant: involved in, NAS PMID:23698369
- Neural progenitor-specific SWI/SNF ATP-dependent chromatin remodeling complex, ARID1B-SMARCA4 variant: involved in, NAS PMID:23698369
- SWI/SNF ATP-dependent chromatin remodeling complex, ACTL6B-ARID1A-SMARCA2 variant: involved in, NAS PMID:23698369
- Neural progenitor-specific SWI/SNF ATP-dependent chromatin remodeling complex, ARID1B-SMARCA2 variant: involved in, NAS PMID:23698369

Further genes annotated to more specific terms (67):
ANAPC11 ANAPC15 ANAPC5 ANAPC7 APC ATM AURKB AURKC BIRC5 BUB1 BUB1B BUB3 CCNB1 CDC16 CDC20 CDCA8 CDK5RAP2 CENPF CUL3 DLGAP5 DUSP1 DYNC1H1 DYNC1I1 DYNC1I2 DYNC1LI1
DYNLL1 DYNLL2 DYNLRB1 DYNLRB2 DYNLT1 DYNLT3 ESPL1 FBXO5 GEN1 HASPIN IK INCENP KLHL22 KNL1 KNTC1 LCMT1 MAD1L1 MAD2L1 MAD2L1BP MAD2L2 NDC80 NSMCE2 NUF2 PRAP1 PRP4K
RAD21 RB1 SKA1 SKA3 SPC24 SPC25 SPDL1 TEX14 TPR TRIP13 TTK USP44 XRCC3 ZNF207 ZW10 ZWILCH ZWINT
